Gene set: PMC4060771-170289.f1.pdf-391-MEIS1 MEIS1
Species: Homo sapiens
Database: Enrichr library Rummagene transcription factors
Study: PMC4060771
Set type: gene sets mined from supplementary tables of open-access papers
Resource: https://rummagene.com/

Genes (53):
TAGLN, CCDC80, RUNX3, ITGA5, CILP2, MAGEA6, MCEMP1, COL12A1, AMOTL1, CR1L, CCL4, FAM107A, CYS1, MAGEA3, HTRA1, MAGEA8, MAGEA9B, PLEK, CSF3, GFPT2, FMO1, SERPING1, PNMA8A, CCL4L2, UCHL1,
GADD45B, MMP19, SLC16A7, COL5A2, FNDC4, MAGEA4, RARRES2, SPESP1, TBCD, SNAP25, MAGEA9, CR1, SLC1A3, IL27RA, TNS1, PDLIM4, ADAMTS1, FST, TMEM45A, CRLF1, PLCXD3, PLIN5, ABCA6, MAGEA11, NPR1,
CCL4L1, MAGEA10, PDGFRA
